Relations of Homo sapiens ABHD4 in MSigDB transcription factor motif sets, through Pathway Commons

ABHD4 has its expression controlled by BACH1; FOXM1; JUN; NFE2; NFE2L2; REPIN1; TCF12; TCF3; TFAP4; TFCP2.